Organism: Homo sapiens
Source: Enrichr library Rare Diseases AutoRIF ARCHS4 Predictions
Set type: genes associated with a disease
Resource: https://amp.pharm.mssm.edu/geneshot/

Genes (200):
ADAMTS7 ADCY6 ADGRA3 ADGRB2 ADGRL1 ADGRL2 AFDN AGAP1 AJUBA AMOTL2 ARHGEF17 ARVCF ASAP3 ATN1 AXIN2 B4GALNT4 B4GALT2 BAMBI BCAR1 BCL9 BEX3 BMPR1A BOC CACHD1 CACNA1H
CACNG7 CADM4 CAMSAP3 CASK CBARP CBX1 CBX2 CCDC8 CD276 CDC42BPB CDH2 CDON CELSR2 CNTFR COL18A1 COL26A1 COL4A5 COL4A6 COL5A2 COLEC12 CRB2 CSNK1E CTXN1 DAB2IP DAG1
DBN1 DCHS1 DDR1 DENND2B DLG5 DOCK1 EFNB1 EFNB2 EFS ENAH EPHA4 EPHA7 EPHB4 FAM171A1 FAM171A2 FBN3 FBXL19 FBXL7 FERMT2 FGD1 FIGNL2 FKBP10 FOXC1 FRAS1 FSCN1
FZD1 FZD2 FZD3 FZD7 GAS1 GATA6 GLI2 GLI3 GPC1 GPC6 GREB1L HIP1 HMGA2 HS6ST1 IGDCC3 IGF2BP1 IGF2BP2 IGFBP2 IGSF3 IL17RD IRS1 ISYNA1 KIF1B KIRREL1 LAMA1
LAMB1 LAMB2 LAPTM4B LGR4 LIFR LLGL1 LRATD2 LRP2 LRP6 LRRN1 LZTS2 MACROH2A2 MAGI1 MARCKSL1 MARK4 MDK MEGF8 MEIS3 MEX3A MEX3D MFAP2 MID1 MMP15 MPDZ MYH10
NAV1 NEO1 NFATC4 NINL NLGN2 NOTCH3 NR2F1 NR2F2 NT5DC2 NXN NYNRIN OBSL1 OLFM2 PCDH7 PCGF2 PIK3R2 PKDCC PLXNA1 PLXNB1 PRRC2B PRTG PTK7 PTMS PTOV1 PTPN13
PTPRD PTPRG PTPRK PTPRS PXDN RBFOX2 RCOR2 RHOBTB3 ROR2 SALL1 SALL2 SDK2 SERPINH1 SH3BP4 SH3PXD2B SIX5 SKIDA1 SMAD6 SMARCA1 SMO SOX12 SOX2 TCAF1 TEAD1 TEAD2
TEAD3 TENM3 TENM4 TJP1 TMEM132A TMEM98 TPBG TSPAN18 TYRO3 UBFD1 VANGL2 WASF3 WLS YAP1 ZFTA ZMYM3 ZNF219 ZNF358 ZNF423 ZNF503 ZNF521 ZNF532 ZNF618 ZNF703 ZNRF3

Gene set: Symphalangism familial proximal
